GO0030323 respiratory tube development
Homo sapiens, miEAA, miRWalk GO mature

microRNAs (9):
- hsa-miR-320a-3p
- hsa-miR-183-5p
- hsa-miR-107
- hsa-miR-26b-5p
- hsa-miR-16-5p
- hsa-miR-221-3p
- hsa-miR-4284
- hsa-miR-92a-3p
- hsa-miR-605-5p
